# abnormality of dermal melanosomes

Organism: Homo sapiens
Source: Harmonizome dataset HPO Gene-Disease Associations
Set type: phenotype
Association: gene-phenotype associations by mapping disease genes to disease phenotypes
Measurement: association by data aggregation

An abnormality of the melanosomes, i.e., of the cellular organelles in which melanin pigments are synthesized and stored within melanocytes (the cells that produce pigment in the dermis). (Human Phenotype Ontology, HP_0011125)

Genes (7):
AP3B1, GPR143, LYST, MITF, MYO5A, RAB27A, TYR

Link: http://compbio.charite.de/hpoweb/showterm?id=HP:0011125
